# PHENYLSULFAMATE

Organism: Homo sapiens
Source: Probes & Drugs

Targets (5):
- CA1 (carbonic anhydrase 1): biochemical pActivity 8.68
- CA2 (carbonic anhydrase 2): biochemical pActivity 8.89
- CA9 (carbonic anhydrase 9): biochemical pActivity 7.2
- CAN2: biochemical pActivity 6.15
- NCE103: biochemical pActivity 5.7
